Relations of Homo sapiens CCNQ in curated interaction databases, through Pathway Commons

CCNQ interacts with ARGLU1 (IntAct) [PMID 30698747]; ATF1 (BioGRID) [PMID 26186194]; BAG6 (IntAct/BioGRID) [PMID 28514442]; BIRC6 (IntAct/BioGRID) [PMID 26186194, 28514442, 33961781]; CCNA2 (IntAct/BioGRID) [PMID 26496610]; CDK1 (IntAct) [PMID 24218572]; CDK10 (IntAct/BioGRID) [PMID 24218572, 36736316]; CDK3 (IntAct) [PMID 24218572]; CDK9 (BioGRID) [PMID 36736316]; CPSF7 (BioGRID) [PMID 26186194]; DDB2 (BioGRID) [PMID 33961781]; EIF4E2 (BioGRID) [PMID 26186194]; ETS2 (IntAct) [PMID 24218572]; FBXO31 (IntAct/BioGRID) [PMID 26496610]; FUS (BioGRID) [PMID 26186194]; GPR37 (IntAct/BioGRID) [PMID 28298427]; KRBOX4 (IntAct/BioGRID) [PMID 26496610]; MYH14 (BioGRID) [PMID 26186194]; MYH7 (IntAct/BioGRID) [PMID 26496610]; PTPN5 (IntAct/BioGRID) [PMID 21988832]; TAX1BP1 (BioGRID) [PMID 26186194]; TTC14 (BioGRID) [PMID 33961781]; UBB (IntAct/BioGRID) [PMID 26186194, 28514442, 33961781].
CCNQ is in a complex with CDK10 (IntAct) [PMID 14681455].